SLC13A5 (Homo sapiens): relations recorded in MSigDB transcription factor motif sets

SLC13A5 has its expression controlled by ETS2; ITGAL; LEF1; RXRA; SOX9.